Organism: Homo sapiens
Source: miEAA, miRTarBase mature

microRNAs (32):
- hsa-miR-3190-5p
- hsa-miR-548s
- hsa-miR-548aj-5p
- hsa-miR-6864-3p
- hsa-miR-548x-5p
- hsa-miR-6849-3p
- hsa-miR-27b-5p
- hsa-miR-340-5p
- hsa-miR-548f-5p
- hsa-miR-889-3p
- hsa-miR-4786-5p
- hsa-miR-769-5p
- hsa-miR-8061
- hsa-miR-455-5p
- hsa-miR-3672
- hsa-miR-548g-5p
- hsa-miR-513b-3p
- hsa-miR-3926
- hsa-miR-122b-5p
- hsa-miR-376a-5p
- hsa-miR-548aw
- hsa-miR-5197-3p
- hsa-miR-4760-5p
- hsa-miR-92a-3p
- hsa-miR-203a-3p
- hsa-miR-4255
- hsa-miR-1277-5p
- hsa-miR-19b-3p
- hsa-miR-19a-3p
- hsa-miR-5583-3p
- hsa-miR-142-3p
- hsa-miR-1468-3p

microRNA set: POLI
